# regulation of DNA biosynthetic process

Organism: Saccharomyces cerevisiae S288C
Source: Gene Ontology annotations
Aspect: biological process
Evidence codes: IGI genetic interaction

Any process that modulates the frequency, rate or extent of DNA biosynthetic process.

Genes annotated directly (1):
- RAD59 (Rad59p): involved in, IGI with CDC9 PMID:23824283

Further genes annotated to more specific terms (13):
- CDC13 (telomere-binding protein CDC13)
- CDC28 (cyclin-dependent serine/threonine-protein kinase CDC28)
- EST1 (Est1p)
- HSP82 (Hsp90 family chaperone HSP82)
- PIF1 (DNA helicase PIF1)
- PNC1 (nicotinamidase)
- PXR1 (telomerase inhibitor)
- SBA1 (Hsp90 cochaperone SBA1)
- SIR2 (NAD-dependent histone deacetylase SIR2)
- STN1 (Stn1p)
- TBF1 (Tbf1p)
- TEN1 (Ten1p)
- TGS1 (RNA methyltransferase)

Identifier: GO:2000278
Synonyms: regulation of DNA anabolism; regulation of DNA biosynthesis; regulation of DNA formation; regulation of DNA synthesis
Parent terms: is a regulation of macromolecule biosynthetic process; is a regulation of DNA metabolic process
Regulates: regulates DNA biosynthetic process
Child terms with annotated genes: regulation of telomere maintenance via telomerase (11); regulation of DNA amplification (2); negative regulation of DNA biosynthetic process (6); positive regulation of DNA biosynthetic process (2)
